# NUDT21

Organism: Homo sapiens
Source: Harmonizome dataset Pathway Commons Protein-Protein Interactions
Set type: interacting protein
Association: protein-protein associations from low-throughput or high-throughput protein-protein interaction data
Measurement: association by data aggregation

nudix (nucleoside diphosphate linked moiety X)-type motif 21. The protein encoded by this gene is one subunit of a cleavage factor required for 3' RNA cleavage and polyadenylation processing. The interaction of the protein with the RNA is one of the earliest steps in the assembly of the 3' end processing complex and facilitates the recruitment of other processing factors. This gene encodes the 25kD subunit of the protein complex, which is composed of four polypeptides. [provided by RefSeq, Jul 2008] (NCBI Entrez Gene Database, 11051)

Genes (1810):
A1CF A2M AAK1 AAMP AARS1 ABCE1 ABCF1 ABCF3 ABT1 ACACA ACADM ACAT1 ACIN1 ACLY ACO2 ACOT9 ACOX1 ACP1 ACSM3 ACTA2 ACTB ACTBL2 ACTC1 ACTL6A ACTN1
ACTN4 ACTR1A ACTR2 ACTR3 ADAMTSL4 ADD1 ADD3 ADNP AFDN AFG2A AGBL1 AGL AGO1 AGO2 AHCY AHNAK AHSA1 AIFM1 AIMP1 AIMP2 AK2 AKAP1 AKAP8 AKR7A2 ALB
ALDH18A1 ALDH1B1 ALDH2 ALDH3A2 ALDH9A1 ALDOA ALDOC ALKBH5 ALMS1 ALYREF AMOT AMOTL1 AMPD1 ANAPC1 ANAPC2 ANAPC7 ANK2 ANKFY1 ANKHD1 ANKRD17 ANLN ANP32B ANXA1 ANXA11 ANXA2
ANXA4 ANXA7 AP1B1 AP2A1 AP2B1 AP2M1 AP2S1 APEX1 API5 APOBEC3B APOE APRT AQR ARCN1 ARF1 ARF5 ARFIP1 ARG1 ARGLU1 ARHGEF1 ARHGEF2 ARID1A ARL2 ARPC3 ARRB1
ASB12 ASCC2 ASCC3 ASF1A ASF1B ASPH ATAD3A ATG16L1 ATG3 ATG4B ATG7 ATIC ATP1A2 ATP5F1A ATP5F1B ATP5F1C ATP5F1D ATP5ME ATP5MG ATP5PB ATP5PD ATP5PO ATP6V1G2 ATXN1 ATXN2L
AUH AURKB AZGP1 BAG4 BAZ1A BCAS2 BCKDHA BCL2L2-PABPN1 BCLAF1 BID BLVRB BMS1 BOLA2 BRD2 BRD4 BRD7 BRD8 BRIX1 BTAF1 BUB1 BUB1B BUB3 BUD23 BUD31 BYSL
BZW1 C18orf32 C19orf53 C1orf35 C1QBP C8orf33 CACYBP CAD CALD1 CALML5 CALR CAMK2G CAND1 CANX CAPG CAPN1 CAPNS1 CAPRIN1 CAPZA1 CAPZB CARD10 CARM1 CAT CAVIN1 CAVIN3
CBL CBR3 CBS CBX3 CCAR1 CCDC124 CCDC59 CCDC86 CCDC88C CCNB1 CCT2 CCT3 CCT4 CCT5 CCT6A CCT7 CCT8 CD2AP CD2BP2 CD81 CDC16 CDC20 CDC23 CDC27 CDC42
CDC5L CDC73 CDK1 CDK2AP1 CDK4 CDK9 CDKN2AIP CDSN CELF1 CELF2 CENPV CEP126 CFAP410 CFL1 CHCHD1 CHCHD3 CHD1L CHD3 CHD4 CHD8 CHEK1 CHERP CHLSN CHMP2A CHMP4B
CHTF18 CHTOP CIRBP CKAP4 CKAP5 CKB CLASP1 CLASRP CLIC1 CLINT1 CLP1 CLPB CLTA CLTC CLTCL1 CMAS CMYA5 CNBP CNN3 CNOT1 CNOT10 CNOT12 CNOT3 CNP COA6
COASY COBLL1 COL17A1 COLGALT1 COPA COPB1 COPB2 COPG1 COPG2 COPS5 CORO1C COXFA4 CPAP CPSF1 CPSF2 CPSF3 CPSF6 CPSF7 CPT1A CRKL CRYBG1 CSDE1 CSE1L CSNK1A1 CSNK2B
CSTA CSTB CSTF1 CSTF2 CSTF3 CTCF CTNNA1 CTNND1 CTNND2 CTPS1 CTSA CTSD CTSH CUL1 CUL3 CUL9 CWC15 CWF19L1 CYCS CYP2C8 CYP4Z2P DAP3 DARS1 DARS2 DAZAP1
DBN1 DBR1 DCD DCTN2 DDB1 DDOST DDRGK1 DDX1 DDX17 DDX18 DDX19A DDX19B DDX21 DDX23 DDX24 DDX27 DDX28 DDX39A DDX39B DDX3X DDX3Y DDX41 DDX42 DDX46 DDX47
DDX5 DDX50 DDX54 DDX55 DDX56 DDX6 DECR1 DECR2 DEGS1 DEPDC7 DGAT2L7P DHCR24 DHRS2 DHX15 DHX16 DHX30 DHX36 DHX38 DHX57 DHX8 DHX9 DIAPH1 DIDO1 DIS3 DKC1
DLAT DLD DLST DMAP1 DNAAF4 DNAH1 DNAJA1 DNAJA2 DNAJB1 DNAJC10 DNAJC13 DNAJC7 DNAJC9 DNM1L DNM2 DNMT1 DNMT3L DOCK5 DOCK8 DOK1 DOK7 DPF2 DPY30 DRG1 DROSHA
DSC2 DSG1 DSG4 DSP DTYMK DUS3L DUT DYNC1H1 DYNC1I1 DYNC1LI1 DYNC1LI2 EBNA1BP2 ECH1 ECT2 EDC4 EED EEF1A1 EEF1A2 EEF1B2 EEF1D EEF1E1 EEF1G EEF2 EEFSEC EFTUD2
EHD1 EHD4 EHHADH EHMT1 EIF1B EIF2AK2 EIF2B4 EIF2D EIF2S1 EIF2S2 EIF2S3 EIF3A EIF3B EIF3C EIF3CL EIF3D EIF3E EIF3F EIF3G EIF3H EIF3I EIF3K EIF3L EIF3M EIF4A1
EIF4A2 EIF4A3 EIF4B EIF4E EIF4G1 EIF4G2 EIF4H EIF5A EIF5A2 EIF5B EIF6 ELAVL1 ELF2 ELP1 EMD EMG1 EML4 ENAH ENO1 ENO2 EPB41 EPB41L1 EPB41L2 EPB41L3 EPDR1
EPN1 EPPK1 EPRS1 EPS15 EPS15L1 EPS8L2 ERAL1 ERCC1 ERCC6L ERH ERI1 ERLIN1 ESD ESF1 ESRP2 ESYT1 ESYT2 ETF1 ETV6 EWSR1 EXOC2 EXOC4 EXOC5 EXOC7 EXOSC1
EXOSC10 EXOSC2 EXOSC3 EXOSC4 EXOSC5 EXOSC6 EXOSC9 EZH2 EZR F13A1 F7 FAF1 FAM120A FAM91A1 FANCD2 FANCI FAR1 FARP1 FARSB FASN FASTKD2 FAU FBL FBN3 FCF1
FEN1 FERMT1 FERMT3 FGFBP1 FHOD1 FIP1L1 FKBP4 FLAD1 FLCN FLG FLG2 FLNA FLNB FLNC FLOT1 FMR1 FN1 FNIP1 FOXK1 FOXK2 FSCN1 FTO FTSJ3 FUBP1 FUBP3
FUNDC2 FUS FXR1 FXR2 FYCO1 G3BP1 G3BP2 GABARAP GABARAPL1 GABARAPL2 GALK1 GANAB GAPDH GAR1 GARS1 GART GATAD2A GCN1 GEMIN4 GEMIN5 GEMIN6 GFAP GGH GLA GLO1
GLRX3 GM2A GMPPA GMPS GNAI3 GNAS GNB1L GNB3 GNL2 GNL3 GOLGA7 GOLGB1 GP1BB GPATCH4 GPC4 GPC6 GPI GPKOW GPS2 GRB2 GRB7 GRSF1 GRWD1 GSDME GSN
GSTK1 GSTP1 GTF2B GTF2E1 GTF2E2 GTF2I GTF3C1 GTF3C2 GTF3C3 GTF3C4 GTF3C5 GTPBP1 GTPBP10 GTPBP4 GUCY2F GUF1 GULP1 GVINP1 GYG1 GYS1 H1-0 H1-1 H1-10 H1-2 H1-3
H1-4 H1-5 H2AC4 H2AZ2 H2BC13 H2BC21 H3-3A H3-4 H4C6 HACD3 HADHA HADHB HARS1 HARS2 HAT1 HAUS7 HBA2 HBE1 HBG1 HBG2 HBS1L HBZ HDAC1 HDAC10 HDAC2
HDAC3 HDLBP HEATR1 HELLS HERC2 HEXIM1 HEXIM2 HIC2 HIP1 HIP1R HIRA HK2 HKDC1 HLA-B HLA-C HLTF HMGA1 HMGB1 HMGB2 HMGB3 HNF4A HNRNPA0 HNRNPA1 HNRNPA2B1 HNRNPA3
HNRNPAB HNRNPC HNRNPCL1 HNRNPD HNRNPDL HNRNPF HNRNPH1 HNRNPH2 HNRNPH3 HNRNPK HNRNPL HNRNPLL HNRNPM HNRNPR HNRNPU HNRNPUL1 HNRNPUL2 HP1BP3 HPRT1 HPSE HS2ST1 HSD17B10 HSD17B4 HSDL2 HSF4
HSP90AA1 HSP90AA2P HSP90AB1 HSP90AB2P HSP90B1 HSPA12A HSPA1B HSPA1L HSPA4 HSPA4L HSPA5 HSPA6 HSPA7 HSPA8 HSPA9 HSPB1 HSPD1 HSPE1 HSPH1 HTATSF1 HUWE1 HYOU1 IARS1 IFI16 IGF2BP1
IGF2BP2 IGF2BP3 IGF2R IGHG1 IGHG2 IGHM IGKV1-5 IK IKBKE IKZF1 ILF2 ILF3 IMMT IMP3 IMPDH2 INPPL1 INTS1 INTS3 INTS6 INTS8 IPO5 IPO7 IPO9 IQGAP1 IQSEC1
IRGQ ISG20L2 IST1 ITCH ITGA4 ITGA5 ITPK1 ITSN2 JMJD1C JUP KANSL1 KARS1 KBTBD6 KCNAB1 KCNAB2 KCNH2 KCTD12 KDM1A KEAP1 KHDRBS1 KHSRP KIDINS220 KIF11 KIF21A KIF2A
KIF2C KIF4A KIFAP3 KLHL12 KNL1 KPNA2 KPNB1 KRT1 KRT10 KRT13 KRT14 KRT16 KRT17 KRT19 KRT2 KRT24 KRT3 KRT31 KRT33B KRT35 KRT4 KRT5 KRT6A KRT6B KRT6C
KRT71 KRT75 KRT76 KRT77 KRT78 KRT8 KRT80 KRT82 KRT85 KRT9 KYAT3 LAD1 LAMA5 LANCL1 LARP1 LARP4 LARP4B LARS1 LAS1L LDHA LDHB LENG9 LETM2 LGALS1 LGALS3BP
LGALS7B LGMN LIG3 LIMS1 LIN28B LIN7A LIN7C LLGL1 LMNA LMNB1 LMO7 LONP1 LRPPRC LRRC1 LRRC15 LRRC40 LRRC47 LRRC59 LRWD1 LSG1 LSM1 LSM14A LSM14B LSM2 LSM3
LSM4 LSM6 LSM7 LUC7L LUC7L2 LUC7L3 LYAR LYPLA1 LYPLA2 LYZ MACF1 MACROD1 MACROH2A1 MAD1L1 MAGEE2 MAGOH MAGT1 MAP1A MAP1B MAP1LC3B MAP1S MAP2K4 MAP2K7 MAP3K7 MAP4
MAP4K4 MAP7 MAPK1 MAPK12 MAPRE1 MARCKS MARCKSL1 MARK2 MARS1 MASP1 MATR3 MBNL1 MCC MCCC2 MCM2 MCM3 MCM4 MCM5 MCM7 MDH2 MDN1 ME2 MED1 MED12 MED12L
MED16 MED4 MELK MEMO1 METTL1 METTL16 MGME1 MICU1 MICU2 MIF MMP2 MOGS MORF4L2 MOV10 MPG MPHOSPH10 MPO MPP2 MRE11 MRM1 MRPL11 MRPL12 MRPL15 MRPL16 MRPL18
MRPL19 MRPL22 MRPL40 MRPL41 MRPL43 MRPL48 MRPL9 MRPS11 MRPS12 MRPS14 MRPS15 MRPS16 MRPS17 MRPS18B MRPS18C MRPS2 MRPS23 MRPS26 MRPS27 MRPS28 MRPS31 MRPS34 MRPS35 MRPS7 MRPS9
MRTO4 MSH2 MSH6 MTA2 MTA3 MTDH MTFMT MTHFD1 MTHFD1L MTPN MTREX MVP MYBBP1A MYH9 MYL6 MYO15B MYO18A NAA15 NAA38 NACA NACC1 NAP1L1 NAP1L4 NAPA NARS1
NARS2 NAT10 NBN NBR1 NCAPD2 NCAPD3 NCAPH NCBP1 NCOA7 NCOR1 NDC80 NDUFA2 NDUFS1 NDUFS3 NEDD4 NEK9 NELFA NELFB NELFCD NELFE NF1 NFATC2IP NFKB1 NFKB2 NGEF
NIBAN2 NIF3L1 NIP7 NIPBL NIPSNAP1 NIPSNAP2 NKRF NME1 NME2 NMT1 NOA1 NOB1 NOC2L NOC3L NOC4L NOLC1 NOM1 NONO NOP14 NOP16 NOP2 NOP53 NOP56 NOP9 NPLOC4
NPM1 NQO1 NRG1 NSF NSMAF NSRP1 NSUN2 NSUN4 NSUN5 NTPCR NUCLEOLIN NUDC NUDT1 NUDT16 NUDT16L1 NUF2 NUFIP2 NUP107 NUP155 NUP188 NUP205 NUP210 NUP214 NUP88 NUP93
NUSAP1 NXF1 ORC2 ORC3 OXSR1 P4HB PABPC1 PABPC4 PABPN1 PACS1 PAFAH1B3 PAICS PAIP2 PAK4 PAPOLA PARN PARP1 PARVA PARVB PATL1 PBXIP1 PCBD1 PCBP1 PCBP2 PCF11
PCM1 PCMT1 PCNA PCNT PDCD10 PDCD6 PDCD6IP PDF PDHA1 PDHB PDIA3 PDIA6 PDLIM7 PDXK PEBP1 PECR PEF1 PEG10 PEG3 PELO PES1 PFDN2 PFKL PFKM PFKP
PFN1 PFN2 PGAM2 PGAM5 PGD PGK1 PHB1 PHB2 PHF5A PHGDH PI4KA PICALM PIK3R2 PIN1 PIP PIP4K2A PKM PKN2 PKP1 PKP3 PLCD3 PLEC PLK1 PLOD1 PLOD3
PLRG1 PLS3 PMVK PNN PNO1 PNP PNPLA6 POF1B POFUT2 POLD1 POLD2 POLD3 POLDIP3 POLR1A POLR1C POLR1G POLR2A POLR2B POLR2C POLR2D POLR2E POLR2H POLR2I POLR3A POLR3C
POLR3D POLR3E POLRMT POP1 POP4 POP5 PPA1 PPFIA1 PPIA PPID PPIG PPIH PPIL1 PPIL4 PPM1D PPP1CA PPP1CB PPP1CC PPP1R10 PPP2CA PPP2R1A PPP2R2B PPP3CB PPT1 PRCC
PRDX1 PRDX2 PRDX3 PRDX4 PRDX6 PRH2 PRKAA1 PRKAG1 PRKCI PRKCZ PRKDC PRMT1 PRMT5 PRP4K PRPF19 PRPF3 PRPF31 PRPF38B PRPF39 PRPF4 PRPF6 PRPF8 PRPH PRRC2A PRRC2C
PSMA1 PSMA4 PSMA6 PSMA7 PSMB1 PSMB2 PSMB5 PSMC1 PSMC2 PSMC3 PSMC4 PSMC5 PSMC6 PSMD1 PSMD11 PSMD12 PSMD13 PSMD2 PSMD3 PSMD9 PSME3 PSMF1 PSPC1 PSTPIP2 PTBP1
PTBP2 PTBP3 PTCD1 PTCD3 PTGES3 PTN PTPN11 PTPN23 PTRH2 PUF60 PUM1 PUM3 PURA PUS1 PUS7 PUS7L PWP1 PYCR1 PYCR3 PYGL QARS QKI QPCT RAB10 RAB11FIP5
RAB15 RAB1A RAB33B RAB35 RAB39A RAB3GAP2 RAB7A RAC1 RAC2 RACGAP1 RACK1 RAD18 RAD50 RAE1 RALY RAMAC RAN RANBP1 RANBP2 RANBP6 RANGAP1 RAP1B RAP2B RAPGEF2 RARS1
RARS2 RASAL3 RASSF5 RAVER1 RBBP4 RBBP5 RBBP6 RBBP7 RBM10 RBM12 RBM14 RBM15 RBM17 RBM19 RBM22 RBM26 RBM27 RBM28 RBM3 RBM34 RBM39 RBM4 RBM42 RBM45 RBM48
RBM4B RBM7 RBM8A RBMX RBMXL2 RCBTB1 RCC1 RCC2 RCN2 RCOR1 RDX RECQL RELB RFC1 RFC2 RFC3 RFC4 RFC5 RFX1 RFX5 RIF1 RNASEH1 RNF130 RNF17 RNF19A
RNF2 RNF32-DT RNMT RNPS1 RO60 ROCK2 RPA1 RPA2 RPA3 RPAP2 RPAP3 RPF2 RPL10 RPL10A RPL10L RPL11 RPL12 RPL13 RPL13A RPL14 RPL15 RPL17 RPL18 RPL18A RPL19
RPL21 RPL22 RPL23 RPL23A RPL24 RPL26 RPL26L1 RPL27 RPL27A RPL28 RPL3 RPL30 RPL31 RPL32 RPL34 RPL35 RPL35A RPL36 RPL36A RPL37 RPL37A RPL38 RPL4 RPL5 RPL6
RPL7 RPL7A RPL7L1 RPL8 RPLP0 RPLP1 RPLP2 RPN1 RPP30 RPP38 RPS10 RPS11 RPS12 RPS13 RPS14 RPS15 RPS15A RPS16 RPS17 RPS18 RPS19 RPS19BP1 RPS2 RPS20 RPS21
RPS23 RPS24 RPS25 RPS26 RPS27 RPS28 RPS29 RPS3 RPS3A RPS4X RPS4Y1 RPS4Y2 RPS5 RPS6 RPS6KA4 RPS6KB2 RPS7 RPS8 RPS9 RPSA RPTN RPUSD2 RRP1 RRP12 RRS1
RSL1D1 RTCA RTCB RTRAF RUVBL1 RUVBL2 RXRB S100A10 S100A11 S100A13 S100A16 S100A7 S100A8 S100A9 SAFB SAFB2 SAMHD1 SAR1B SARS1 SART1 SART3 SCAF11 SCAF4 SCAF8 SCAP
SCRIB SCYL2 SDAD1 SDCBP SDHA SDHB SEC23A SEC23B SEC24A SEC24B SEC24C SEC31A SEH1L SEM1 SEMA5B SENP3 SEPTIN2 SEPTIN7 SEPTIN9 SERBP1 SERPINB13 SERPINB2 SERPINB3 SERPINB4 SERPINH1
SETX SF1 SF3A1 SF3A2 SF3A3 SF3B1 SF3B2 SF3B3 SF3B4 SF3B5 SFI1 SFN SFPQ SGPL1 SHC1 SHMT1 SHMT2 SHROOM3 SIN3A SIPA1L1 SIRT1 SIRT2 SLC16A1 SLC1A3 SLC25A13
SLC25A3 SLC25A5 SLC25A6 SLC27A2 SLC2A1 SLC3A2 SLC44A1 SLIRP SLK SLTM SLX9 SMARCA4 SMARCA5 SMARCAD1 SMARCAL1 SMARCB1 SMARCC1 SMARCC2 SMARCD1 SMARCE1 SMC1A SMC2 SMC3 SMC4 SMCHD1
SMN2 SMU1 SMURF1 SMURF2 SNAPC4 SNCAIP SND1 SNRNP200 SNRNP27 SNRNP40 SNRNP70 SNRPA SNRPA1 SNRPB SNRPB2 SNRPC SNRPD1 SNRPD2 SNRPD3 SNRPE SNRPF SNRPG SNU13 SNW1 SNX12
SNX2 SNX3 SON SOX15 SPATS2L SPEN SPTAN1 SPTBN1 SQSTM1 SREK1 SRI SRM SRP14 SRP54 SRP68 SRP72 SRP9 SRPK1 SRPK2 SRPRA SRPRB SRRM1 SRRM2 SRRT SRSF1
SRSF10 SRSF11 SRSF2 SRSF3 SRSF4 SRSF5 SRSF6 SRSF7 SRSF8 SRSF9 SSB SSBP1 SSR4 SSRP1 SSUH2 STAB1 STAG2 STAT3 STAT5B STAU1 STBD1 STIP1 STK24 STK3 STK4
STMN1 STOM STON2 STRAP STRBP SUB1 SUGT1 SUMO1 SUPT16H SUPT4H1 SUPT5H SUPV3L1 SYK SYMPK SYNCRIP SYNE1 TAF15 TAF5L TAGLN2 TANC2 TARDBP TARS1 TARS2 TBC1D15 TBC1D2B
TBL1XR1 TBL2 TCERG1 TCP1 TDRD5 TECR TEFM TENM3 TEX10 TF TFAM TFB2M TFG TFPI TGM1 TGM3 THAP1 THBS1 THOC6 THRAP3 THUMPD1 TIA1 TIAL1 TIMM50 TJP1
TJP2 TLE1 TLN1 TLN2 TMC1 TMED10 TMEM109 TMEM160 TMEM214 TMOD3 TMPO TNFAIP2 TNPO1 TNRC6B TOE1 TOMM34 TOP1 TOP2A TOX4 TP53 TPI1 TPR TPX2 TRA2A TRA2B
TRAF6 TRAP1 TRIM21 TRIM25 TRIM28 TRIM29 TRIM45 TRIM56 TRIP13 TRMT112 TRMT1L TRMT2A TRMT6 TRMT61A TRMT61B TRRAP TRUB1 TSG101 TSLIG2 TSLIG3A TSLIG3B TSLIG3C TSN TSR1 TSR2
TTBK2 TTC9C TTLL12 TTN TUBA1A TUBA1C TUBA4A TUBB TUBB1 TUBB2A TUBB4B TUBB6 TUBG1 TUBGCP2 TUBGCP3 TUBGCP4 TUFM TUT4 TWF1 TXN TYMS U2AF1 U2AF2 U2SURP UBA5
UBA52 UBAP2L UBC UBE2M UBE2N UBE2NL UBE2S UBL4A UBL5 UBN1 UBR4 UCHL5 UCK2 UFL1 UHRF1 UMPS UNC45A UNC80 UPF1 UPF2 URI1 USO1 USP10 USP24 USP39
USP7 UTP14A UTP18 UTP23 UTP3 VAMP8 VAPA VARS1 VARS2 VASP VCAM1 VCL VCP VDAC1 VDAC2 VHL VIM VPS33A VPS33B VPS35 VPS36 VPS51 VSIG8 VTA1 VTN
WBP2 WDFY3 WDR11 WDR18 WDR33 WDR36 WDR45B WDR48 WDR5 WDR6 WDR62 WDR77 WRNIP1 WWOX WWTR1 XAB2 XPNPEP3 XPO1 XPO5 XRCC1 XRCC4 XRCC5 XRCC6 XRN2 YAE1
YARS1 YARS2 YBX1 YBX3 YEATS4 YES1 YLPM1 YTHDC1 YTHDC2 YTHDF2 YTHDF3 YWHAB YWHAE YWHAQ YWHAZ ZBTB48 ZBTB7C ZC3H11A ZC3H14 ZC3H15 ZC3H4 ZC3HAV1 ZC3HAV1L ZC3HC1 ZCCHC3
ZCCHC8 ZFP91 ZFR ZNF207 ZNF326 ZNF510 ZNF638 ZNF787 ZRANB2 ZYX

Link: http://www.ncbi.nlm.nih.gov/gene/11051
